Organism: Escherichia coli K-12
Source: Gene Ontology annotations
Aspect: molecular function
Evidence codes: IBA biological aspect of ancestor; IDA direct assay; IEA electronic annotation

Genes annotated directly (1):
- kbl (2-amino-3-ketobutyrate CoA ligase): enables, IDA PMID:3117785; IEA; IBA

GO term: glycine C-acetyltransferase activity
Catalysis of the reaction: acetyl-CoA + glycine = L-2-amino-3-oxobutanoate + CoA.
Identifier: GO:0008890
Parent terms: is a C-acetyltransferase activity; is a amino acid acyltransferase activity
